# NONHSAG014188

Organism: Homo sapiens
Source: miEAA, NPInter mature

microRNAs (4):
- hsa-miR-190a-5p
- hsa-miR-190b-5p
- hsa-miR-450a-1-3p
- hsa-miR-7-2-3p
